# U251 Mitochondria M1 30609389

Organism: Homo sapiens
Source: Enrichr library SubCell BarCode
Set type: proteins located in a subcellular compartment
Resource: http://www.subcellbarcode.org/

Genes (170):
F5, CEP295, ELK3, MTERF2, LYRM7, KIF14, FMC1, RAD54B, GRPEL1, TRMT2B, PDK1, AMOTL1, L2HGDH, LYRM1, FLG2, BCKDK, GULP1, IBA57, SCRIB, MTG2, LRPPRC, KIFC3, ANKRD26, GLS, PYURF,
GATB, C1R, CLPX, AFG1L, FASTKD2, MTHFD1L, ISCU, AARS2, PTGES2, FGD4, PHLDB2, COQ9, NOCT, FDXR, TSFM, DENND2B, CHCHD2, C1QBP, CPT2, ARHGAP21, MTIF2, NDUFAF7, TAMM41, NFU1, TXN2,
FASTKD4, LONP1, LIPT1, LIN7A, TROAP, ATPAF2, PDK3, PDSS1, TBX2, CBR4, HIP1, XKR8, SIPA1L2, DNAJC15, CCSER2, NDUFAB1, GCAT, VWA8, CCDC34, SSBP1, DLG5, HSPD1, HSPA9, TRAP1, MMAB,
PDSS2, PRELID1, ETFRF1, LMO7, TUFM, INAVA, NUBPL, SDR39U1, COQ8A, TFB2M, CMC4, RBM23, OXNAD1, MYO18A, MPRIP, AK4, GSDMA, C1orf226, PDK2, KIAA1671, MTERF4, CGNL1, PYCR1, GFM2, GPT2,
THEM4, AK3, TARS2, FECH, FASTKD1, LZTS2, IDH3G, FOXN3, ACADVL, SPRYD4, SUCLA2, NRIP1, MIPEP, TGM1, ACOT9, ARID3B, FDX2, GEN1, NR2C2, RARS2, E2F7, PTCD2, MGME1, CDK5RAP1, ACAD10,
PLEKHG3, PIMREG, COX19, YBEY, PPM1K, ALDH18A1, ALDH1L2, KRT10, TXNRD2, METTL15, RAVER1, RBFA, TPRN, PYCR2, SELENOP, GRPEL2, TCAIM, MARS2, MTO1, USP54, FASTKD5, PDP2, GCSH, ATPAF1, FOXM1,
ACSF2, HSPE1, LIAS, TTC19, SIPA1L3, MACROD1, WARS2, PYROXD2, SUPV3L1, HSDL2, NADK2, ANGPTL3, UTRN, ETFA, TENT2, TRMT10C, NSUN3, NF2, RSAD1, PPTC7
